potassium ion leak channel activity
Macaca mulatta, Gene Ontology annotations

Enables the transport of a potassium ion across a membrane via a narrow pore channel that is open even in an unstimulated or 'resting' state.

Identifier: GO:0022841
Parent terms: is a potassium channel activity; is a leak channel activity
Aspect: molecular function
Evidence codes: IBA biological aspect of ancestor; IEA electronic annotation; ISS sequence or structural similarity

Genes annotated directly (1):
- KCNK2 (potassium two pore domain channel subfamily K member 2): enables, IBA; ISS

Genes annotated directly: enables, IBA (9):
- KCNK12 (potassium two pore domain channel subfamily K member 12)
- KCNK13 (potassium two pore domain channel subfamily K member 13)
- KCNK16 (potassium two pore domain channel subfamily K member 16)
- KCNK17 (potassium two pore domain channel subfamily K member 17)
- KCNK18 (potassium two pore domain channel subfamily K member 18)
- KCNK5 (potassium two pore domain channel subfamily K member 5)
- KCNK6 (potassium two pore domain channel subfamily K member 6)
- KCNK7 (potassium two pore domain channel subfamily K member 7)
- KCNK9 (potassium two pore domain channel subfamily K member 9)

Genes annotated directly: enables, IBA; IEA (5):
- KCNK1 (potassium two pore domain channel subfamily K member 1)
- KCNK10 (potassium two pore domain channel subfamily K member 10)
- KCNK3 (potassium two pore domain channel subfamily K member 3)
- KCNK4 (potassium two pore domain channel subfamily K member 4)
- TMEM175 (transmembrane protein 175)
